Organism: Homo sapiens
Source: Gene Ontology annotations
Aspect: biological process
Evidence codes: IEA electronic annotation; IMP mutant phenotype; ISS sequence or structural similarity

Genes annotated directly (4):
- ARL13B (ARF like GTPase 13B): involved in, ISS; IEA
- DSP (desmoplakin): involved in, ISS; IEA
- PTCH1 (patched 1): involved in, IMP PMID:8681379
- TMEM107 (transmembrane protein 107): involved in, IEA

Further genes annotated to more specific terms (3):
SSBP3, KDM2B, ATP6AP2

GO term: neural tube patterning
The regionalization process that regulates the coordinated growth that establishes the non-random spatial arrangement of the neural tube.
Identifier: GO:0021532
Parent terms: is a regionalization; part of neural tube development
Child terms with annotated genes: rostrocaudal neural tube patterning (3)
